Organism: Caenorhabditis elegans
Source: Gene Ontology annotations
Aspect: biological process
Evidence codes: IDA direct assay

Genes annotated directly (2):
- xol-1 (XO lethal protein 1): involved in, IDA PMID:33372658
- fox-1 (Sex determination protein fox-1): involved in, IDA PMID:33372658

GO term: mRNA alternative trans-splicing
The joining together of two independently transcribed RNAs from two different genes, each of which also produces mRNA(s) via cis-splicing.
Identifier: GO:0000366
Synonyms: intergenic mRNA trans splicing; intergenic nuclear mRNA trans splicing
Parent terms: is a mRNA trans splicing, via spliceosome; is a alternative mRNA splicing, via spliceosome
